# GAUAUGU

Organism: Rattus norvegicus
Source: miEAA, miRBase Seed family mature

microRNAs (2):
- rno-miR-190a-5p
- rno-miR-190b-5p
